Organism: Homo sapiens
Source: Enrichr library DisGeNET
Set type: genes associated with a disease
Resource: https://www.disgenet.org

Genes (11):
BDNF, DBH, DEAF1, DNAH8, HTR1A, HTR2A, HTR2C, SAT1, SLC6A4, TPH2, XPR1

Gene set: Depression and Suicide
